Organism: Homo sapiens
Source: singleCellBase
Tissue: Skeletal muscle

Markers, PMID 31937892 (2):
- CD343
- PDGFRA (platelet derived growth factor receptor alpha)

Cell type: Faps, Skeletal muscle
Papers: Single-cell transcriptional profiles in human skeletal muscle
